right lung middle lobe lobar bronchus
Mus musculus, Alliance of Genome Resources curated wild-type expression

Identifier: EMAPA:17998
Parent terms: is a right lung lobar bronchus; part of right lung middle lobe
Aspect: anatomical structure

Genes expressed here (1):
- Acsm1 (acyl-CoA synthetase medium-chain family member 1): (TS23, RNA in situ) PMID:21267068
